GO term: membrane raft
Species: Saccharomyces cerevisiae S288C
Database: Gene Ontology annotations
Description: Any of the small (10-200 nm), heterogeneous, highly dynamic, sterol- and sphingolipid-enriched membrane domains that compartmentalize cellular processes. Small rafts can sometimes be stabilized to form larger platforms through protein-protein and protein-lipid interactions.
Identifier: GO:0045121
Synonyms: lipid raft
Parent terms: is a membrane microdomain
Child terms with annotated genes: plasma membrane raft (2)
Aspect: cellular component
Evidence codes: EXP inferred from experiment; IBA biological aspect of ancestor; IDA direct assay; IEA electronic annotation

Genes annotated directly (28):
- AIM3 (Aim3p): located in, IDA PMID:15561700; IEA
- YBT1 (bile acid-transporting ATPase YBT1): located in, IDA (part of fungal-type vacuole membrane) PMID:23836928
- FMP45 (Fmp45p): is active in, IBA
- YNL194C (uncharacterized protein): is active in, IBA
- GAS1 (1,3-beta-glucanosyltransferase GAS1): located in, IDA PMID:10716729
- VMA2 (H(+)-transporting V1 sector ATPase subunit B): located in, IDA (part of fungal-type vacuole membrane) PMID:23836928
- COT1 (metal cation transporter COT1): located in, IDA (part of fungal-type vacuole membrane) PMID:23836928
- TMS1 (Tms1p): located in, IDA (part of fungal-type vacuole membrane) PMID:23836928
- DPP1 (bifunctional diacylglycerol diphosphate phosphatase/phosphatidate phosphatase): located in, IDA (part of fungal-type vacuole membrane) PMID:23836928
- AST1 (Ast1p): located in, IDA PMID:11739806; IEA
- VMA8 (H(+)-transporting V1 sector ATPase subunit D): located in, IDA (part of fungal-type vacuole membrane) PMID:23836928
- GTR2 (Gtr2p): located in, IDA (part of fungal-type vacuole membrane) PMID:23836928
- YCP4 (flavodoxin-like fold family protein): located in, EXP PMID:19064668; IEA
- PMA1 (H(+)-exporting P2-type ATPase PMA1): located in, IDA PMID:10716729
- TRK1 (Trk1p): located in, IDA PMID:16166647
- FTH1 (Fth1p): located in, IDA (part of fungal-type vacuole membrane) PMID:23836928
- RVS161 (amphiphysin-like protein RVS161): located in, IDA PMID:12477802
- FET5 (ferroxidase FET5): located in, IDA (part of fungal-type vacuole membrane) PMID:23836928
- IVY1 (Ivy1p): located in, IDA (part of fungal-type vacuole membrane) PMID:23836928
- VPH1 (H(+)-transporting V0 sector ATPase subunit a): located in, IDA (part of fungal-type vacuole membrane) PMID:23836928
- MEH1 (Meh1p): located in, IEA
- NHA1 (Nha1p): located in, IDA PMID:19254924
- RFS1 (flavodoxin-like fold family protein): located in, EXP PMID:19064668; IEA
- SUR7 (Sur7p): is active in, IBA
- VMA4 (H(+)-transporting V1 sector ATPase subunit E): located in, IDA (part of fungal-type vacuole membrane) PMID:23836928
- VAC8 (protein anchor VAC8): located in, IDA (part of nuclear membrane) PMID:10888680
- ZRC1 (Zn(2+) transporter ZRC1): located in, IDA (part of fungal-type vacuole membrane) PMID:23836928
- YCF1 (ATP-binding cassette glutathione S-conjugate transporter YCF1): located in, IDA (part of fungal-type vacuole membrane) PMID:23836928

Further genes annotated to more specific terms (2):
TAT2 XRN1
